immunodeficiency 89
Homo sapiens, Alliance of Genome Resources disease annotations

A primary immunodeficiency disease that is characterized by adult onset of recurrent infections, allergies, microcytic anemia, and Crohn disease and that has material basis in homozygous mutation in the CARD10 gene on chromosome 22q13.

Identifier: DOID:0061059
Synonyms: IMD89; immunodeficiency 89 and autoimmunity
Parent terms: is a autosomal recessive disease; is a autoimmune disease; is a primary immunodeficiency disease
Evidence codes: IAGP association of genotype and phenotype

Associated genes (1):
- CARD10 (caspase recruitment domain family member 10): implicated, IAGP
